Organism: Gallus gallus
Source: Gene Ontology annotations
Aspect: cellular component
Evidence codes: IBA biological aspect of ancestor

Genes annotated directly: is active in, IBA (12):
- MYH15
- MYH9
- MYH11
- MYH10
- MYH1F
- MYH7
- MYH1C
- P13538
- P29616
- MYH1B
- MYH7B
- A0A8V1APT6

Further genes annotated to more specific terms (3):
MYBPC3, MYL6, TRIM32

GO term: myosin filament
A supramolecular fiber containing myosin heavy chains, plus associated light chains and other proteins, in which the myosin heavy chains are arranged into a filament.
Identifier: GO:0032982
Parent terms: is a supramolecular fiber
Child terms with annotated genes: striated muscle myosin thick filament (2); myosin II filament (3)
